# dilated cardiomyopathy 1J

Organism: Danio rerio
Source: Alliance of Genome Resources disease annotations
Evidence codes: IEA electronic annotation

A dilated cardiomyopathy that has material basis in mutation in the EYA4 gene on chromosome 6q23.2.

Associated genes (1):
- eya4 (EYA transcriptional coactivator and phosphatase 4): implicated via orthology, IEA based on EYA4 (Hsa)

Identifier: DOID:0110440
Synonyms: CMD1J; dilated cardiomyopathy with sensorineural hearing loss, autosomal dominant; neurosensory deafness with dilated cardiomyopathy; neurosensory hearing loss with dilated cardiomyopathy; sensorineural deafness with dilated cardiomyopathy; sensorineural hearing loss with dilated cardiomyopathy
Parent terms: is a monogenic disease; is a sensorineural hearing loss; is a dilated cardiomyopathy
